Gene set: LINC01347
Species: Homo sapiens
Database: Enrichr library lncHUB lncRNA Co-Expression
Set type: genes whose expression correlates most with the named gene across public RNA-seq samples
Resource: https://amp.pharm.mssm.edu/lnchub/

Genes (100):
- SPEN (spen family transcriptional repressor)
- MLLT10 (MLLT10 histone lysine methyltransferase DOT1L cofactor)
- NPIPB3 (nuclear pore complex interacting protein family member B3)
- TSSK4 (testis specific serine kinase 4)
- MPHOSPH9 (M-phase phosphoprotein 9)
- ATAD5 (ATPase family AAA domain containing 5)
- SPN (sialophorin)
- TSSK3 (testis specific serine kinase 3)
- NPIPB5 (nuclear pore complex interacting protein family member B5)
- TEX52 (testis expressed 52)
- SPDYE2 (speedy/RINGO cell cycle regulator family member E2)
- KMT2D (lysine methyltransferase 2D)
- LRRC37A (leucine rich repeat containing 37A)
- SRRM2 (serine/arginine repetitive matrix 2)
- RGL4 (ral guanine nucleotide dissociation stimulator like 4)
- NKTR (natural killer cell triggering receptor)
- HEATR5B (HEAT repeat containing 5B)
- GOLGA8K (golgin A8 family member K)
- S100PBP (S100P binding protein)
- FAM186B (family with sequence similarity 186 member B)
- LRRC37A2 (leucine rich repeat containing 37 member A2)
- NUTM2G (NUT family member 2G)
- GAB3 (GRB2 associated binding protein 3)
- TRIM66 (tripartite motif containing 66)
- SPDYE21 (speedy/RINGO cell cycle regulator family member E21)
- FNBP4 (formin binding protein 4)
- KANSL1 (KAT8 regulatory NSL complex subunit 1)
- CELF1 (CUGBP Elav-like family member 1)
- RREB1 (ras responsive element binding protein 1)
- WDFY2 (WD repeat and FYVE domain containing 2)
- SMG1 (SMG1 nonsense mediated mRNA decay associated PI3K related kinase)
- ARRDC5 (arrestin domain containing 5)
- INO80D (INO80 complex subunit D)
- ARL17A (ARF like GTPase 17A)
- OGT (O-linked N-acetylglucosamine (GlcNAc) transferase)
- CNTRL (centriolin)
- ATXN7L1 (ataxin 7 like 1)
- CBL (Cbl proto-oncogene)
- SPDYE2B (speedy/RINGO cell cycle regulator family member E2B)
- AGO4 (argonaute RISC component 4)
- RBM25 (RNA binding motif protein 25)
- ZNF8 (zinc finger protein 8)
- TEC (tec protein tyrosine kinase)
- TET2 (tet methylcytosine dioxygenase 2)
- SPDYE1 (speedy/RINGO cell cycle regulator family member E1)
- IRAK3 (interleukin 1 receptor associated kinase 3)
- ATG16L2 (autophagy related 16 like 2)
- NPIPB6 (nuclear pore complex interacting protein family member B6)
- C11orf21 (chromosome 11 open reading frame 21)
- POLG2 (DNA polymerase gamma 2, accessory subunit)
- RGS18 (regulator of G protein signaling 18)
- S100Z (S100 calcium binding protein Z)
- NPIPB13 (nuclear pore complex interacting protein family, member B13)
- NFE2 (nuclear factor, erythroid 2)
- HELB (DNA helicase B)
- BTAF1 (B-TFIID TATA-box binding protein associated factor 1)
- NPIPB2 (nuclear pore complex interacting protein family member B2)
- TNRC6B (trinucleotide repeat containing adaptor 6B)
- CEP152 (centrosomal protein 152)
- SPDYE6 (speedy/RINGO cell cycle regulator family member E6)
- ZNF852 (zinc finger protein 852)
- ZNF169 (zinc finger protein 169)
- DENND4B (DENN domain containing 4B)
- ARL17B (ARF like GTPase 17B)
- CCNL1 (cyclin L1)
- RBM33 (RNA binding motif protein 33)
- EP400 (E1A binding protein p400)
- CD33 (CD33 molecule)
- NPIPB8 (nuclear pore complex interacting protein family member B8)
- ZNF70 (zinc finger protein 70)
- CCDC200 (coiled-coil domain containing 200)
- MGA (MAX dimerization protein MGA)
- RSKR (ribosomal protein S6 kinase related)
- BTBD18 (BTB domain containing 18)
- SON (SON DNA and RNA binding protein)
- SPDYE16 (speedy/RINGO cell cycle regulator family member E16)
- CSF3R (colony stimulating factor 3 receptor)
- PIKFYVE (phosphoinositide kinase, FYVE-type zinc finger containing)
- ADGRE2 (adhesion G protein-coupled receptor E2)
- DNHD1 (dynein heavy chain domain 1)
- SPDYE5 (speedy/RINGO cell cycle regulator family member E5)
- TUT4 (terminal uridylyl transferase 4)
- LENG8 (leukocyte receptor cluster member 8)
- SPDYE9 (speedy/RINGO cell cycle regulator family member E9)
- ZMYM6 (zinc finger MYM-type containing 6)
- PLCB2 (phospholipase C beta 2)
- AGAP5 (ArfGAP with GTPase domain, ankyrin repeat and PH domain 5)
- MIS18BP1 (MIS18 binding protein 1)
- ZNF808 (zinc finger protein 808)
- MSH5 (mutS homolog 5)
- NPIPB4 (nuclear pore complex interacting protein family member B4)
- PRP4K (pre-mRNA processing factor kinase PRP4K)
- DNAH1 (dynein axonemal heavy chain 1)
- ZNF207 (zinc finger protein 207)
- BIN2 (bridging integrator 2)
- KNTC1 (kinetochore associated 1)
- HNRNPH1 (heterogeneous nuclear ribonucleoprotein H1)
- NPIPB9 (nuclear pore complex interacting protein family member B9)
- EBLN2 (endogenous Bornavirus like nucleoprotein 2)
- RASGRP4 (RAS guanyl releasing protein 4)
